Organism: Mus musculus
Source: Gene Ontology annotations
Aspect: cellular component
Evidence codes: IBA biological aspect of ancestor; IEA electronic annotation; ISO sequence orthology; ISS sequence or structural similarity

Genes annotated directly (4):
- Itfg2 (integrin alpha FG-GAP repeat containing 2): part of, ISS; IBA; IEA; ISO
- Kics2: part of, ISS; IBA; IEA; ISO
- Kptn (kaptin): part of, ISS; IBA; ISO
- Szt2: part of, ISS; IBA; IEA; ISO

GO term: KICSTOR complex
A protein complex that regulates the TORC1 signaling pathway in response to nutrients. The KICSTOR complex is composed of KPTN, ITFG2, C12orf66 and SZT2.
Identifier: GO:0140007
Parent terms: is a protein-containing complex
